Disease: mitochondrial complex III deficiency nuclear type 1
Species: Homo sapiens
Database: Rat Genome Database disease ontology annotations
Description: A mitochondrial complex III deficiency characterized by onset at birth of lactic acidosis, hypotonia, hypoglycemia, failure to thrive, encephalopathy, and delayed psychomotor development and that has material basis in homozygous or compound heterozygous mutation in the nuclear-encoded BCS1L gene on chromosome 2q35.
Identifier: DOID:0080111
Synonyms: MC3DN1
Parent terms: is a mitochondrial complex III deficiency
Evidence codes: EXP inferred from experiment; IAGP association of genotype and phenotype; ISS sequence or structural similarity

Genes annotated directly (5):
- TTC19 (tetratricopeptide repeat domain 19): EXP from CTD PMID:21278747
- ARID1B (AT-rich interaction domain 1B): IAGP from ClinVar
- LYRM7 (LYR motif containing 7): EXP from CTD; IAGP from ClinVar PMID:25741868
- BCS1L (BCS1 ubiquinol-cytochrome c reductase complex chaperone): IAGP from ClinVar; IAGP from OMIM; IAGP from ClinVar PMID:11528392; 6 more
- RYR1 (ryanodine receptor 1): IAGP from ClinVar PMID:25741868

Genes annotated directly: EXP from CTD (6):
UQCC2, CYC1, UQCRQ, UQCRC2, UQCC3, UQCRB
